# maxillary sinus squamous cell carcinoma

Organism: Danio rerio
Source: Alliance of Genome Resources disease annotations
Evidence codes: IEA electronic annotation

A squamous cell carcinoma that is located in the maxillary sinus.

Associated genes (1):
- cdkn1a (cyclin dependent kinase inhibitor 1A): marker via orthology, IEA based on CDKN1A (Hsa)

Identifier: DOID:7910
Synonyms: epidermoid carcinoma of the maxillofacial sinus
Parent terms: is a maxillary sinus cancer; is a squamous cell carcinoma
